microRNA set: taurine biosynthetic process (GO:0042412)
Species: Homo sapiens
Database: miEAA, GO Annotations indirect mature

microRNAs (3):
hsa-miR-26b-5p, hsa-miR-124-3p, hsa-miR-320a-3p
